Gene list: mkks
Species: Homo sapiens
Database: Harmonizome dataset GeneRIF Biological Term Annotations
Description: McKusick-Kaufman syndrome. This gene encodes a protein which shares sequence similarity with other members of the type II chaperonin family. The encoded protein is a centrosome-shuttling protein and plays an important role in cytokinesis. This protein also interacts with other type II chaperonin members to form a complex known as the BBSome, which involves ciliary membrane biogenesis. This protein is encoded by a downstream open reading frame (dORF). Several upstream open reading frames (uORFs) have been identified, which repress the translation of the dORF, and two of which can encode small mitochondrial membrane proteins. Mutations in this gene have been observed in patients with Bardet-Biedl syndrome type 6, also known as McKusick-Kaufman syndrome. Alternative splicing results in multiple transcript variants. [provided by RefSeq, Nov 2013] (NCBI Entrez Gene Database, 8195)
Set type: biological term
Association: gene-biological term associations from literature-supported statements describing functions of genes
Measurement: association by literature curation

Genes (3):
LRRK2 MKKS STUB1
